microRNA set: MRPL38
Species: Homo sapiens
Database: miEAA, NPInter precursor

microRNAs (2):
hsa-mir-30c-1, hsa-mir-421
